Organism: Homo sapiens
Source: Enrichr library Rummagene kinases
Set type: gene sets mined from supplementary tables of open-access papers
Resource: https://rummagene.com/

Genes (19):
PHF6, PIK3CA, PIK3R1, PMS2, PPP2R1A, PRDM1, PRKAR1A, PTCH1, PTEN, PTPN11, RAC1, RB1, RET, ROS1, SDHB, SETD2, SF3B1, SLC7A8, SMAD4

Gene set: PMC8569715-mmc2.docx-0-PDGFRA PDGFRA
Study: PMC8569715
